# PAK3 (p21 (RAC1) activated kinase 3)

Organism: Homo sapiens
Source: KEA3, The Kinase Library library
Content: substrates predicted from peptide-array kinase motifs

Predicted substrates (798):
ARHGAP20, ARK2N, HEG1, FHOD1, MVD, CHD8, ARHGAP11A, SGO1, PPP1R10, ARID4A, RPS6, USP13, FNIP1, FAM110A, KIF16B, PRRT3, FRYL, LARP4, PRKD2, PANK2, ARHGAP21, MTMR10, SLC8B1, MICAL1, LAMTOR4,
PALM2AKAP2, DUOX1, SLC6A15, SACK1G, SYNE2, UBE2O, PLCL2, DLG5, BICDL2, WDR62, GTSE1, ERRFI1, PLEKHA6, PAK6, CLK3, DNMT1, SH3RF1, SACK1H, MAPKAP1, RASSF1, FNBP1, UBA1, EML3, BTK, NDE1,
MAST2, PRDX5, PAK3, ADD1, SH2D3C, PRPF38B, PYGO2, ZFC3H1, CCDC88A, TBC1D5, L3MBTL3, GABRB3, PPM1H, ESR1, HUWE1, PABIR2, EVI5, SPTBN1, PPP1R12C, ESR2, TICRR, RAP1GAP, WASF2, CDR2L, SH3PXD2A,
ALKBH5, LRFN4, TP53BP1, MYD88, SLC14A2, ARHGEF17, FOSL2, KCNJ13, PML, TRIM3, AKNA, GABRB1, HEXD, WDHD1, PLXDC2, HEPH, STK11, SF3B1, SIK2, GP1BA, PDE4DIP, KIF13A, NFATC2, PPHLN1, EPB41L3,
DOCK7, RAPGEF2, PDE1C, KATNA1, TERF2IP, ARID1A, SETD2, SYNPO2, SCAP, LBR, PDE3A, MLPH, SIPA1L1, BORCS6, RNF111, CLK4, PPP1R12A, PHLPP2, RIPOR2, BDP1, HSD17B11, PCNX1, SMCHD1, MYO1F, POLR3C,
SEPTIN1, POM121C, NCOR1, PKD2, DOCK5, NAA38, P4HA1, GATA3, ZCCHC17, SPEG, OSBPL10, PCLO, KIF4A, CACNA1C, SMARCB1, NUCKS1, TRAK1, CDC42BPA, WRNIP1, SLC9A3, NES, MKNK2, CTDSPL2, TBC1D12, MCUB,
LAG3, SYNPO, RASAL2, ARID4B, PLK1, GTF2I, SUPT6H, TRPS1, ZFP91, TTC7A, RHBDF2, DENND6A, DEF6, HSP90AB1, CAMK2A, NHS, AHNAK, ARHGAP17, DDX20, ARHGEF11, MKI67, KCNK9, DCLRE1A, DENND2A, IRS1,
GYS1, GTF3C2, MICALL1, DRD2, PAWR, ARHGAP23, RAF1, PLEKHG2, ZHX3, PLIN1, CTR9, CDC25A, ITGB1BP1, PKP1, PALB2, STK32C, PRICKLE3, TBC1D30, ZC3H11A, ANKS1A, LYAR, SLITRK4, HOXB4, KIF11, TMEM100,
UBE2J1, RBM34, IRS2, TRPM8, LURAP1, SEC23A, BAZ2A, ATR, ZNF561, SYNE1, TRA2B, CGNL1, ZNF787, SRF, PRKAR2A, TBX15, GJD2, JADE2, DMXL1, CDK14, RIPOR1, MYO1E, SPAG9, SACK1B, MPRIP,
TAF15, TAB1, ATOSB, CHERP, NIFK, LRRFIP2, SORBS1, ZFP36L1, ALPK3, RGL2, PFAS, ACSS2, TOR4A, TBC1D1, NUP133, OSBPL3, BRPF1, FRMD4B, CASKIN1, ACTL8, GAS7, MEPCE, RALA, ADGRG7, IRF2BPL,
FEZ2, MYO7B, SETMAR, ARHGAP39, AGAP2, SH3RF3, RAP1GAP2, PRR36, PPP2R5D, PLPP7, FARP1, CFTR, TACSTD2, CEP85, PPP1R3A, TXNRD3, FAM53C, ZC3H11B, TP53RK, IQGAP3, CARMIL2, CLOCK, LMO7, KDM3B, PDE4D,
HERC1, MN1, NEO1, RNF19A, LDB3, EP400, VAV2, GUCA1B, CTNNB1, HPS5, CIC, RGS10, HDAC8, MED14, EPB41L4B, DSP, RBM15, CUX1, RARA, F2RL1, RNF157, RBM6, DEPDC1B, NDEL1, ATXN1,
KCNJ16, CDC25B, MAP1S, DTX2, WDR81, CAMK2G, ZMYM4, ATP1A1, CLDN23, PROM2, SUPT16H, AKAP12, PTPN13, GPATCH8, SLC66A2, CACNG2, FBXO41, DGKZ, DDX17, RASAL3, PRICKLE1, MARK1, CASP9, MYO9B, IER2,
ARHGAP9, P3H3, THSD1, PPFIA3, DOCK8, KIF2C, ASH1L, SCAF11, REM1, SCYL2, CBX3, JMJD6, PPIP5K2, PLEKHA5, MISP3, KCNH2, OSBPL5, TMEM217, CHN2, GATA4, RPL28, NADK, SGPP1, SLA2, CCNYL1,
LIN9, BCLAF1, GRIN1, TENT2, EI24, GAB3, ZNF609, DENND1B, PRKD3, SPAG1, INF2, MAP2, ATG16L1, KCNK3, PABIR1, MAP4K2, TESK2, PHETA1, PARD3, SCARF1, CDK12, RCSD1, CEP170B, CCDC88B, PITPNM2,
CBX5, GPR174, RIF1, ARPC2, SCAF1, NUFIP2, SPN, MYO10, ZNF562, FRS2, TMEM94, CDK18, AKAP13, SRRM1, DNTTIP1, ZRANB1, CRYBG3, DNPEP, KCNAB1, NCOR2, DOCK1, CDK17, PFN1, CPAP, NCOA6,
VANGL1, ARFGEF2, LRRFIP1, GFAP, LRCH3, NFATC4, RGCC, ZNF638, CAMK2D, OXR1, PCM1, SAPCD2, SRSF12, MARK4, MYOM1, MIDEAS, CIT, YWHAB, MSANTD4, AEBP2, CDC27, SELENON, TTC39B, PHLDB1, ASPHD1,
ATL2, KIF2A, IMMT, KAT6A, RNF223, PARP10, ZNF518A, NIBAN1, MYBPC3, POLR1E, RBM8A, DENND2B, HBP1, BCL2L11, GPR161, DDX23, CLK2, ARHGEF2, KCNQ1, JMY, RGS18, ARHGAP22, SASH1, ABL1, DDX50,
NELFE, CHD1, TIGD1, CLIP4, RBM15B, PTPN12, KMT2B, CDK6, WDR26, KIT, ARID1B, NCAPD3, BAG4, MAP4K3, GPR15, NHERF1, SLC4A4, ATRX, BAD, FMNL3, FHOD3, RYR2, IL2RA, SKI, DLGAP1,
STAR, SYNE4, TBXA2R, RNF31, WDR43, TGFB1I1, PDE3B, DUSP11, FIGNL1, SCRIB, ARHGEF12, RASIP1, LIMCH1, KIF23, DDA1, RAB11FIP3, SALL3, DMXL2, CCDC120, TKFC, NIN, PLCG2, ZFYVE19, MYO3A, PLEK,
NELFA, PPP1R12B, LIPE, SLX9, ARHGAP35, PTPDC1, VIPR1, PHF3, EPB41L2, PBRM1, SHKBP1, SORBS2, ALS2, PHF14, PITPNM1, RAPGEF6, NOL8, BAG6, PLIN5, NHSL3, PCF11, BIVM, PLCL1, ATG2A, MTUS1,
PFKFB2, RSF1, CHKB, SRBD1, CARD11, CDC42EP4, CDCA8, INCENP, DLC1, ZNF687, CENPA, CDCA2, DSN1, MITF, FCHSD2, CCR7, AKAP17A, ABCA7, KMT2A, RSBN1, PSEN1, LLGL2, PKD1, CRACD, SON,
KIF14, ZNF106, KLC2, SGO2, FAM47A, ZNF337, SACK1E, PYGM, LRPAP1, PIP5K1C, CBARP, SRSF10, PKP2, GRWD1, DMAP1, TRA2A, NUMA1, OBSCN, MYO5A, DGAT1, RASGRF1, SIPA1, BOK, GRID2IP, PIGB,
KAT5, ITPR1, ABLIM3, MYH15, CLASP1, TSPYL2, NF1, EPB41, IRAG1, PRKD1, CDK11B, RHBDF1, FMNL2, DOT1L, RND3, CEP128, STARD13, TCF20, NCAPH, MAST1, BAZ1A, SF1, TFEB, HSD17B7, RACGAP1,
HDAC6, LARP1, WDFY3, MAP3K2, GOLGA3, GRK7, KCNQ2, RAPGEF1, EPSTI1, PREX1, DENND5B, EPB41L4A, UVRAG, RASGRF2, NGEF, KCMF1, PRKDC, SLC27A3, GLI1, ZC3HAV1, MUC16, PYGL, MAP7D3, SECISBP2L, SP100,
TRPV4, MPIG6B, KIAA1217, ABHD15, PIANP, PRDM2, PELI1, NET1, ANKRD33B, RAI1, WNK4, SLF2, ASXL2, TWIST1, TBX21, ARHGEF26, RFFL, DEPTOR, DCAF10, EIF4G1, NAV1, CAMSAP2, MAP9, DEPDC5, ATP2B2,
IL1A, RASSF8, SRRM2, KCNAB2, PHKB, WDR13, OFD1, ASPM, ADRB1, CEP170, PHC2, ORAI1, CREBZF, RPTOR, UBR1, RIPK1, PYGB, CBFA2T3, HEATR3, EMSY, PKP3, GRN, RREB1, KIAA1671, STIM1,
IRF2BP2, PPP1R3G, NSD2, BRWD3, GPATCH2, MAST3, CCNY, NOLC1, SCN7A, DENND2C, ABCB1, NCF1, CDCA7, WWC3, DENND4A, SUN1, RARG, LTF, KIF13B, UNC45A, ERCC6, DOCK2, PPIP5K1, POM121, CDK16,
BAHD1, PIK3C2B, KCNN2, SAMSN1, PARP8, SUN2, MAP3K7, SHTN1, ILDR1, CRACR2B, CDKN1A, EDC3, SETD5, FAM131B, MTMR14, UBR5, PAK4, P2RY2, REM2, MEX3D, ELFN2, MBD4, HTT, VCP, KNL1,
PIMREG, LEMD2, PRKAG2, CRYBG1, KMT2D, KSR2, HLCS, PLXNB1, RBSN, ZNF512B, PHF2, TNNI3, LIMK1, HELLS, RUNDC3A, CAD, ZNF212, ADGRG1, PLEKHA3, NOX5, PRP4K, MAP7D1, PAK5, TFE3, ZBTB44,
SRSF8, TH, ADRB2, ARAP1, NKD2, GLI2, DAPK3, CASKIN2, LIMK2, KDM5A, STIM2, KCTD15, SOX9, SBSPON, CDK13, SETD1A, PCNT, KMT2C, ACIN1, MYCT1, RASGRP2, RERE, ATAD2, ZNF318, WNK1,
BCAR3, DENND4C, MAP4K1, SPAST, STK11IP, YWHAG, GLI3, YWHAZ, GTF3C1, PRKAR2B, MORC3, RPL34, CAAP1, MATR3, THEMIS2, GIT2, PRICKLE2, TUSC2, SRSF2, TTN, CORO7, KIF7, SRCAP
